Organism: Homo sapiens
Source: Harmonizome dataset HMDB Metabolites of Enzymes
Set type: metabolite
Association: protein-metabolite associations by manual literature curation
Measurement: association by literature curation

Genes (34):
APOA1, APOA4, APOA5, APOB, APOC3, APOE, CD36, CEL, CES1, CETP, CPT1A, CPT1B, CPT2, DGAT1, DGAT2, LIPA, LIPC, LIPE, LIPF, LIPG, LPL, MGLL, MOGAT1, MOGAT2, MOGAT3,
MTTP, P4HB, PLB1, PNLIP, PNLIPRP1, PNLIPRP2, PNPLA3, PNPLA4, SLC27A1

Set: TG(16:0/22:1(13Z)/22:6(4Z,7Z,10Z,13Z,16Z,19Z))
Link: http://www.hmdb.ca/metabolites/HMDB44219
